GO term: detection of hypoxia
Species: Sus scrofa
Database: Gene Ontology annotations
Description: The series of events in which a stimulus indicating lowered oxygen tension is received by a cell and converted into a molecular signal. Hypoxia, defined as a decline in O2 levels below normoxic levels of 20.8 - 20.95%, results in metabolic adaptation at both the cellular and organismal level.
Identifier: GO:0070483
Synonyms: detection of reduced oxygen levels
Parent terms: is a response to hypoxia; is a detection of oxygen
Aspect: biological process
Evidence codes: IEA electronic annotation; ISS sequence or structural similarity

Genes annotated directly (1):
- TGFB3 (transforming growth factor beta 3): involved in, ISS; IEA
